# negative regulation of signal transduction by p53 class mediator

Organism: Sus scrofa
Source: Gene Ontology annotations
Aspect: biological process
Evidence codes: IEA electronic annotation

Any process that stops, prevents or reduces the frequency, rate or extent of signal transduction by p53 class mediator.

Genes annotated directly: involved in, IEA (9):
AARS1, HAPSTR1, MDM2, MLXIPL, MORN3, NOP53, RAD54B, RNF34, TAF3

Further genes annotated to more specific terms (12):
MIF TWIST1 SNAI2 KDM1A PSMD10 CD74 SNAI1 MARCHF7 BCL2L12 DYRK3 CD44 ATAD5

Identifier: GO:1901797
Synonyms: down regulation of signal transduction by p53 class mediator; down-regulation of signal transduction by p53 class mediator; downregulation of signal transduction by p53 class mediator
Parent terms: is a regulation of signal transduction by p53 class mediator; is a negative regulation of intracellular signal transduction
Regulates: negatively regulates signal transduction by p53 class mediator
Child terms with annotated genes: negative regulation of DNA damage response, signal transduction by p53 class mediator (11); negative regulation of intrinsic apoptotic signaling pathway by p53 class mediator (8)
